# Trmt112 (tRNA methyltransferase 11-2)

Organism: Mus musculus
Source: TransmiR v3, ChIP-seq

Level 1: binding at a predicted promoter (1):
mmu-mir-101c
